# Hemoglobin C disease

Organism: Homo sapiens
Source: Enrichr library Rare Diseases AutoRIF ARCHS4 Predictions
Set type: genes associated with a disease
Resource: https://amp.pharm.mssm.edu/geneshot/

Genes (200):
ABCA7, ABTB1, AC018755.18, ADAM8, ADGRE5, ADGRG3, AKNA, ALOX5, ANAPC2, ANXA11, AP5B1, APBB1IP, APOBR, AQP9, ARAP1, ARHGAP27, ARHGAP30, ARHGAP4, ARHGAP45, ARHGAP9, ARHGEF1, ARHGEF2, ARRB2, ATG16L2, BCL3,
C5AR1, CCDC88B, CDC42SE1, CEACAM3, CFP, CHST15, CLASRP, CORO1A, CRTC2, CSF2RB, CSK, CSNK1G2, CTDSP1, CXCR2, CYTH1, CYTH4, DCAF15, DENND4B, DHX34, DNM2, DOK3, DPEP2, DYSF, EFHD2, EHBP1L1,
EHD1, ELF4, ELL, EML3, EVI2B, FAM157A, FBRS, FGD3, FGR, FKBP8, FMNL1, FOXO4, FPR1, FPR2, FRAT1, FURIN, GAK, GLT1D1, GMIP, GNAI2, GPSM3, GRK2, GRK6, HBA1, HBA2,
HCK, HCLS1, HELZ2, HLA-B, HLA-C, HLA-E, ICAM3, IL17RA, IRF1, ISY1-RAB43, ITGAX, KDM6B, KLF13, LILRA6, LILRB2, LILRB3, LITAF, LRCH4, LRP10, LRRC25, LSP1, LYN, MAP2K3, MAP3K11, MAP3K3,
MAPKAPK2, MED25, MGAT1, MMP25, MOB3A, MX2, MYO1F, MYO9B, NADK, NBEAL2, NCF1, NCF1B, NCF1C, NCF2, NCF4, NFAM1, NFKB2, NINJ1, NLRC5, NOD2, OGFR, OSCAR, P2RY13, PARP10, PBX2,
PHOSPHO1, PIK3CD, PIK3R5, PILRA, PLCB2, PNPLA6, PPP1R18, PPP1R9B, PPP6R1, PREX1, PRKCD, PRMT2IP, PTAFR, PTK2B, R3HDM4, RAB35, RARA, RASGRP4, RASSF5, REXO1, RGS14, RHOG, RIN3, RP11-206L10.2, RPS6KA1,
RXRA, SBNO2, SECTM1, SELPLG, SH3BP1, SHKBP1, SIGLEC5, SIGLEC9, SIPA1, SIRPA, SIRPB1, SLC12A9, SMAP2, SPI1, STAT5B, STAT6, STK40, STX11, STXBP2, SUN2, TAP1, TCIRG1, TFE3, TGFB1, THEMIS2,
TLN1, TLR2, TMC6, TMEM127, TNFRSF10C, TNFRSF1B, TNIP1, TRAPPC14, TREML2, TRIM25, TYK2, UNC13D, UNC93B1, UPF1, VASP, VSIR, WAS, WDR81, WDTC1, WIPF1, XPO6, YPEL3, ZDHHC18, ZNF865, ZYX
